Organism: Bos taurus
Source: Gene Ontology annotations
Aspect: molecular function
Evidence codes: IEA electronic annotation; ISS sequence or structural similarity

Genes annotated directly (4):
- BRPF3 (bromodomain and PHD finger containing 3): contributes to, IEA
- ING4 (inhibitor of growth family member 4): contributes to, IEA; ISS
- JADE1 (jade family PHD finger 1): contributes to, IEA; ISS
- MEAF6 (MYST/Esa1 associated factor 6): contributes to, ISS

Genes annotated directly: enables, IEA (4):
- KAT6A (lysine acetyltransferase 6A)
- KAT6B (lysine acetyltransferase 6B)
- GTF3C4 (general transcription factor IIIC subunit 4)
- KAT7 (lysine acetyltransferase 7)

GO term: histone H3K14 acetyltransferase activity
Catalysis of the reaction: acetyl-CoA + histone H3 L-lysine (position 14) = CoA + histone H3 N6-acetyl-L-lysine (position 14).
Identifier: GO:0036408
Synonyms: histone acetylase activity (H3-K14 specific); histone acetyltransferase activity (H3-K14 specific); histone H3-K14 acetyltransferase activity; histone lysine N-acetyltransferase activity (H3-K14 specific)
Parent terms: is a histone H3 acetyltransferase activity
